Organism: Danio rerio
Source: ZFIN single-gene phenotypes, by affected structure or process
Aspect: biological process

Genes whose perturbation gives this phenotype (2):
- cep164 (centrosomal protein 164): (decreased process quality) WT + MO1-cep164 + MO4-tp53 ZDB-PUB-120807-42
- cep290 (centrosomal protein 290): (increased magnitude) WT + MO1-cep290 ZDB-PUB-150825-47

Further genes annotated to more specific terms (5):
selenoh eftud2 ddx18 gon4lb tp53

Phenotype: signal transduction in response to DNA damage
A cascade of processes induced by the detection of DNA damage within a cell.
Identifier: GO:0042770
Synonyms: DNA damage response, signal transduction; response to DNA damage stimulus by intracellular signaling cascade
Parent terms: is a DNA damage response; is a intracellular signal transduction
Child terms with annotated genes: DNA damage checkpoint signaling (1); DNA damage response, signal transduction by p53 class mediator (4)
